Disease: Culler-Jones syndrome
Species: Rattus norvegicus
Database: Alliance of Genome Resources disease annotations
Description: A syndrome that is characterized by hypopituitarism (mainly growth hormone deficiency), and/or postaxial polydactyly and has material basis in autosomal dominant heterozygous mutation in the GLI2 gene on chromosome 2q14. Midline facial defects and developmental delay can also be seen. The condition shows incomplete penetrance and high variable expressivity.
Identifier: DOID:0080328
Synonyms: CJS; Pallister-Hall syndrome 2; PHS2; POSTAXIAL POLYDACTYLY-ANTERIOR PITUITARY ANOMALIES-FACIAL DYSMORPHISM SYNDROME
Parent terms: is a autosomal dominant disease; is a polydactyly; is a Pallister-Hall syndrome; is a hypopituitarism
Evidence codes: IEA electronic annotation

Associated genes (1):
- Gli2 (GLI family zinc finger 2): implicated via orthology, IEA based on GLI2 (Hsa)
